# SP1 (Sp1 transcription factor) (part 1 of 9)

Organism: Homo sapiens
Source: UniBind robust binding sites
Method: ChIP-seq peaks with a well-placed motif match, within 1000 bases of a transcription start site; from most of the collection's experiments

Genes with a site, most supported first (24192):
LOC100288175, CCNL2, MRPL20-AS1, TMEM52, PEX10, TPRG1L, AL513320.1, LINC01134, KCNAB2, NPHP4, KLHL21, CAMTA1, ENSG00000237436, PER3, ENO1, ENO1-AS1, SLC25A33, CTNNBIP1, MAD2L2, MIIP, CASP9, ZBTB40, LUZP1, GALE, SRRM1,
CLIC4, RHCE, MACO1, AUNIP, AL033528.2, STMN1, MIR3917, DHDDS, HMGN2, ENSG00000289452, GPR3, FAM76A, AL020997.5, EPB41, MECR, PTP4A2, LOC128031832, TRIM62, MNMIP1, STK40, INPP5B, LOC107984948, PLK3, NASP, ENSG00000289407,
GPBP1L1, EFCAB14, RNF11, GLIS1, TTC4, ZNF326, ENSG00000228175, DENND2C, SLC39A1, AL358472.4, MPZL1, VAMP4, ZBTB37, GAS5, FAM20B, KIF14, DDX59, DDX59-AS1, PPP1R15B, ENSG00000288934, TMCC2, NUCKS1, SLC41A1, ENSG00000286619, LINC02608,
PPP2R5A, MIA3, LBR, PYCR2, ENSG00000255835, PARP1, LOC105373289, ARF1, MRPL55, GUK1, RBM34, ENSG00000289114, B3GALNT2, LYST, WDR37, IDI1, PITRM1, GDI2, AL596094.1, ARHGAP21, CREM, AL392046.1, MAPK8, HNRNPH3, PBLD,
ASCC1, ANAPC16, KAT6B, ZMIZ1-AS1, PTEN, SLC25A28, ENSG00000260475, NFKB2, ENSG00000166272, MXI1, CACUL1, PPP2R2D, PGAP2, ZNF143, ZNF143-AS1, TEAD1, FAR1, ENSG00000254791, SLC35C1, SYT7, SLC3A2, NAA40, STIP1, ENSG00000289486, ATG2A,
TIGD3, ENSG00000289231, NEAT1, MALAT1, PCNX3, EFEMP2, FOSL1, TMEM134, PPFIA1, ENSG00000289074, GDPD5, PICALM, SLC35F2, RAB39A, RNF26, HSPA8, AP000926.2, APLP2, TULP3, VAMP1, C2CD5, ENSG00000250166, AMN1, AMN1-AS1, SLC38A2,
SLC38A4-AS1, FMNL3, TARBP2, AC023509.3, HOXC13, DNAJC14, TMEM198B, RAB5B, CTDSP2, EEA1, NT5DC3, ENSG00000257327, CORO1C, PHETA1, LINC02356, SH2B3, ERP29, TMEM116, TRAFD1, SLC8B1, FBXW8, DYNLL1, MLEC, DIABLO, MPHOSPH8,
ZMYM5, AL355001.2, MTIF3, ENSG00000289827, HMGB1, RAP2A, AL442067.3, TMTC4, ENSG00000289594, TPP2, EFNB2, ING1, ANKRD10, CDC16, PNP, CHD8, HOMEZ, NRL, DCAF11, TXNDC16, GPR137C, FBXO34, FBXO34-AS1, NPC2, ISCA2,
ANGEL1, PPP4R3A, CCDC85C, AL160313.1, CYP46A1, WARS1, WDR25, EIF5, ENSG00000291313, TEDC1, MAPK6, MAPK6-DT, SNX1, DENND4A, MAP2K1, AAGAB, IQCH, MYO9A, SENP8, RCN2, SKIC8, AC090607.5, ZFAND6, FAH, KLHL25,
AEN, RAB40C, RPUSD1, CHTF18, LMF1, CCNF, ATP6V0C, ENSG00000259784, ENSG00000215154, LOC652276, KCTD5, ENSG00000279901, FLYWCH2, ENSG00000289222, FLYWCH1, PAQR4, ZNF174, ZSCAN32, ZNF500, SEC14L5, UBFD1, EARS2, ATXN2L, NFATC2IP, TBC1D10B,
ZNF771, PRR14, PHKG2, VPS35, ORC6, HDIP1, RSPRY1, PSME3IP1, CCDC102A, CYB5B, ATXN1L, IST1, MEAK7, COTL1, GINS2, MAP1LC3B, ZCCHC14, ZCCHC14-DT, CDH15, ANKRD11, SPATA2L, TCF25, MNT, CTNS, SHPK,
ENSG00000262304, CAMKK1, KIF1C, GABARAP, ENSG00000279641, ZBTB4, ENSG00000181222, MPRIP, AC104024.4, DRC3, TOM1L2, MIEF2, SPECC1, MAP2K3, TRAF4, AC010761.2, FAM222B, CPD, MIEN1, RARA, STAT3, TMUB2, ASB16-AS1, SLC25A39, LOC124904009,
KPNB1, SP2, ENSG00000264920, SNX11, CALCOCO2, FAM117A, PDK2, CACNA1G, LUC7L3, MTMR4, ENSG00000289147, YPEL2, USP32, MAP3K3, ERN1, ENSG00000289957, DDX5, AMZ2, AC005332.1, NAT9, SLC38A12, KCTD2, CASKIN2, TSEN54, JMJD6,
METTL23, SEPTIN9, TK1, AFMID, USP36, CBX8, BAIAP2, BAIAP2-DT, RENO1, ASPSCR1, LRRC45, CENPX, DCXR, DCXR-DT, AFG3L2, PRELID3A, CEP192, ENSG00000266969, ELP2, SLC39A6, ENSG00000288917, ATP5F1A, MEX3C, ZCCHC2, CYB5A,
CNDP2, FSTL3, PTBP1, GPX4, CIRBP, DAZAP1, KLF16, MKNK2, GADD45B, ZNF57, GNA11, MFSD12, AC005786.2, CACTIN, ZBTB7A, AC011498.1, HDGFL2, UHRF1, VMAC, ENSG00000267314, RFX2, MLLT1, ALKBH7, TNFSF9, INSR,
ARHGEF18, ENSG00000267852, SNAPC2, RAB11B, RAB11B-AS1, FBXL12, LOC124900430, PIN1, PIN1-DT, CDKN2D, RAB3D, ZNF653, ENSG00000267477, ZNF823, NACC1, YJU2B, RFX1, AC022098.4, GIPC1, AKAP8L, WIZ, MIR1470, RAB8A, SMIM7, ENSG00000268790,
MYO9B, HAUS8, MRPL34, ABHD8, DDA1, SLC27A1, RAB3A, ELL, FKBP8, KLHL26, GATAD2A, URI1, ANKRD27, RGS9BP, PEPD, DPF1, HNRNPL, GMFG, SAMD4B, AC011445.2, PLEKHG2, TIMM50, SHKBP1, RAB4B, ENSG00000171570,
EGLN2, HNRNPUL1, TMEM91, RPS19, DEDD2, PAFAH1B3, PRR19, TOMM40, ENSG00000267282, ENSG00000267348, PPP1R37, SIX5, PPP5D1P, CALM3, SLC1A5, ARHGAP35, CCDC9, AC008532.1, BICRA, BICRA-AS2, ODAD1, TMEM143, SYNGR4, SPHK2, DBP,
GYS1, RUVBL2, DKKL1, PTOV1, PTOV1-AS1, MYADM, KMT5C, UBE2S, ZNF628, ENSG00000269859, FIZ1, ZNF784, ZNF211, RPL23AP79, ID2, YWHAQ, KLF11, PDIA6, RAD51AP2, SELENOI, ADGRF3, STRN, PLEKHH2, FOXN2, RTN4,
EHBP1, GFPT1, PARTICL, KDM3A, EIF2AK3, ARID5A, CNNM3, ENSG00000289135, ANKRD39, ZC3H6, CKAP2L, SAP130, ARL6IP6, PRPF40A, PDK1, ENSG00000225205, STAT1, KANSL1L, AC006994.2, PNKD, DNPEP, DNPEP-AS1, PTMA, PER2, HDAC4,
HDAC4-AS1, ANKMY1, DUSP28, PSMF1, AL110114.1, NOP56, MIR1292, DDRGK1, PANK2, ENSG00000229539, PCNA, KIZ, GZF1, HM13-AS1, SPAG4, PCIF1, AL162458.1, SLC12A5, SLC12A5-AS1, ENSG00000130703, TCFL5, DIDO1, GID8, RCAN1, MORC3,
AP000692.2, CHAF1B, RSPH1, RSPH1-DT, PKNOX1, C21orf58, DIP2A, ENSG00000289421, ARVCF, TANGO2, DGCR6L, AC007663.3, YDJC, MAPK1, RSPH14, RAB36, NIPSNAP1, NF2, PISD, MYH9, MYH9-DT, FOXRED2, IFT27, GGA1, TRIOBP,
SUN2, ATF4, TNRC6B, ACO2, TOB2, ENSG00000289841, PHF5A, SREBF2, PACSIN2, THUMPD3-AS1, SETD5, MTMR14, TATDN2, ENSG00000289763, HDAC11, HDAC11-AS1, NR2C2, FGD5-AS1, HACL1, BTD, UBP1, AC092053.2, CSRNP1, CTNNB1, ANO10,
NBEAL2, SCAP, ENSG00000164053, AC134772.1, WDR6, DALRD3, NDUFAF3, QRICH1, ENSG00000290315, QARS1, MAPKAPK3, PARP3, DCP1A, TASOR, PROS1, CPOX, USF3, ZBTB20, AC026341.1, ENSG00000288896, TPRA1, MBD4, IFT122, HLTF, HLTF-AS1,
RAP2B, AC117394.2, KPNA4, KRT8P12, PRKCI, FNDC3B, ACTL6A, FAM131A, TFRC, RUBCN, DRC9, HTT, HTT-AS, MSX1, WFS1, KIAA0232, ZCCHC4, RBPJ, RELL1, SMIM14, SMIM14-DT, DCUN1D4, LOC107986281, UBA6, UBA6-DT,
SEC31A, LIN54, PGRMC2, MSMO1, IL6ST, IL6ST-DT, RFESD, STARD4, STARD4-AS1, TRIM36, TMED7, TMED7-TICAM2, MARCHF3, AFF4, AFF4-DT, ENSG00000280987, SNHG4, LARP1, PWWP2A, CREBRF, CPEB4, CANX, MAML1, RIPK1, TUBB2A,
PSMG4, LOC105374910, E2F3, ENSG00000288879, HMGA1, FKBP5, MTCH1, PIM1, ZFAND3, BYSL, MED20, ENSG00000288721, GCLC, ENSG00000287044, CDK19, NUS1, ENSG00000289372, SCAF8, EZR, SOD2, MPC1, SUN1, CHLSN, GNA12, C1GALT1,
ARL4A, ANKMY2, BZW2, OSBPL3, EEPD1, MPLKIP, SUGCT, STK17A, PPIA, H2AZ2, HUS1, ASL, KCTD7, ENSG00000284461, BAZ1B, HIP1, POR, MIR4651, TMEM120A, RSBN1L, APTR, PHTF2, TMEM60, CYP51A1, CYP51A1-AS1,
PEX1, RBM48, LMTK2, BAIAP2L1, TRAPPC14, MEPCE, PPP1R35, PPP1R35-AS1, AGFG2, LRCH4, FBXO24, SYPL1, IMMP2L, FAM3C, IQUB, STMP1, MKRN1, RHEB, MNX1, NCAPG2, ESYT2, ENSG00000253695, PINX1, ASAH1, ENSG00000245281,
NUDT18, KCTD9, CDCA2, PTK2B, SARAF, AC044849.1, ERLIN2, LOC102723701, RAB11FIP1, ADAM9, TM2D2, GINS4, PLAG1, CHCHD7, MYBL1, ENSG00000245910, PLEKHF2, ZNF706, UBR5, KLF10, ENSG00000289653, AZIN1, ENSG00000253320, ATAD2, NTAQ1,
SQLE, SQLE-DT, THEM6, LNCOC1, AC108002.1, LYNX1, LYNX1-SLURP2, PUF60, ENSG00000287222, MROH1, RECQL4, LRRC14, C8orf82, ACER2, AL391834.3, DNAJB5, DNAJB5-DT, ATOSB, GNE, ZBTB5, BICD2, CARD19, LOC101927993, ZNF367, HABP4,
MEGF9, PHF19, RPL35, ARPC5L, SCAI, PIP5KL1, GOLGA2, SWI5, ZER1, C9orf78, USP20, SURF4, STKLD1, EXD3, NOXA1, CA5B, PDHA1, GK, USP9X, PPP1R3F, LAGE3, NOC2L, AGRN, MIB2, AL691432.2,
ACOT7, AL031848.2, ZBTB48, PHF13, VAMP3, ENSG00000238290, RERE, GPR157, LZIC, NMNAT1, AL357140.2, PGD, PLOD1, PRDM2, DDI2, ZBTB17, PADI2, ALDH4A1, IFFO2, SLC66A1, AKR7A2, HSPG2, CDC42, ENSG00000285752, ASAP3,
ELOA, PDIK1L, CEP85, SH3BGRL3, NUDC, TENT5B, WASF2, STX12, AL020997.2, SESN2, TRNAU1AP, SNHG12, SNORA16A, MATN1-AS1, TMEM39B, AL445248.1, HDAC1, MARCKSL1, AL109945.1, RBBP4, TSLIG1, NHSL3, S100PBP, YARS1, RNF19B,
PHC2, ZMYM6, ZMYM1, ENSG00000271741, CLSPN, TRAPPC3, THRAP3, ZC3H12A, LITATS1, YRDC, C1orf122, POU3F1, MIR3659HG, RRAGC, RRAGC-DT, BMP8B, LOC101929536, MFSD2A, ZMPSTE24, NFYC, ENSG00000272145, CITED4, ENSG00000204060, ENSG00000287587, ERMAP,
SVBP, ENSG00000288955, SLC2A1, AL139289.3, ENSG00000236200, DPH2, SLC6A9, LINC01144, TESK2, ENSG00000288208, RAD54L, DMBX1, CDKN2C, FAF1, OSBPL9, BTF3L4, CC2D1B, YIPF1, IFT25, LRRC42, SSBP3, OMA1, AL035411.3, MYSM1, LEPR,
LEPROT, ACADM, ENSG00000230863, BCL10, ENSG00000223653, HFM1, GCLM, ARHGAP29, DPYD, SLC71A1, ENSG00000288826, STXBP3, SORT1, AHCYL1, RBM15, RBM15-AS1, RAP1A, LOC101928718, MAGI3, TRIM33, TENT5C, TENT5C-DT, PIAS3, LIX1L, SF3B4,
ARNT, PRUNE1, MINDY1, SEMA6C, ENSG00000289288, ZNF687, ZNF687-AS1, S100A10, CHTOP, ENSG00000271853, AL162258.2, GATAD2B, LOC101928059, UBE2Q1, ENSG00000289103, EFNA4, EFNA4-EFNA3, SLC50A1, RUSC1, RUSC1-AS1, MSTO1, RIT1, UBQLN4, SLC25A44, MIR9-1HG,
MEF2D, HDGF, TAGLN2, PIGM, IGSF8, F11R, PFDN2, NIT1, B4GALT3, UAP1, ENSG00000259788, AL356441.1, MGST3, TADA1, ATP1B1, SUCO, SOAT1, XPR1, SMG7-AS1, SMG7, EDEM3, RGS2, ASPM, TMEM9, PHLDA3,
ACTG1P25, ENSG00000291234, KLHL12, ADIPOR1, PPFIA4, ETNK2, DYRK3, DYRK3-AS1, RCOR3, SLC30A1, AC092803.1, AC092803.4, IARS2, DUSP10, TLR5, LOC124904522, DEGS1, SDE2, ENSG00000289341, H3-3A, ENSG00000272562, LINC01703, PSEN2, ENSG00000288674, IBA57,
CCSAP, NTPCR, ENSG00000289057, IRF2BP2, GNG4, OPN3, CHML, AL133390.1, ZBTB18, ENSG00000289055, DESI2, HNRNPU, BX323046.1, ZNF669, LARP4B, NET1, FBH1, ANKRD16, PFKFB3, DHTKD1, SEC61A2, ACBD7, NMT2, OTUD1, AL512603.2,
MASTL, YME1L1, MPP7, ENSG00000282996, BAMBI, ZNF438, LOC124906892, ENSG00000289412, HNRNPF, ZNF239, RASSF4, TMEM72-AS1, AL353801.3, MARCHF8, ZFAND4, NCOA4, ZNF488, SGMS1, CISD1, NRBF2, SLC25A16, DDIT4, DDIT4-AS1, DNAJC9, DNAJC9-AS1,
PPP3CB, PPP3CB-AS1, VCL, ADK, ZCCHC24, PRXL2A, ENSG00000271880, ENSG00000272734, AL136982.7, KIF11, CEP55, FRAT2, ENSG00000225850, MMS19, AVPI1, SLF2, AL138762.1, SFXN3, KAZALD1-DT, KAZALD1, BTRC, NPM3, ARMH3, LDB1, NOLC1,
PITX3, SUFU, CNNM2, LOC107984265, TCF7L2, CCDC186, MIR2110, RAB11FIP2, CASC2, NANOS1, LINC03036, EIF3A, ENSG00000289126, BAG3, INPP5F, MCMBP, PSTK, BUB3, OAT, EDRF1-DT, EDRF1, AL158835.2, MKI67, C10orf143, STK32C,
LRRC27, INPP5A, TUBGCP2, ZNF511, ZNF511-PRAP1, BET1L, RIC8A, SIRT3, PSMD13, RNH1, LOC124906938, HRAS, RASSF7, LMNTD2, PIDD1, PNPLA2, AP006621.1, CD151, TSPAN4, CD81, NUP98, SMPD1, PPFIBP2, SYT9-AS1, TMEM41B,
SBF2, MICAL2, BMAL1, ENSG00000290083, ZDHHC13, E2F8, EIF3M, C11orf91, CD59, FBXO3, LINC02722, ABTB2, PDHX, APIP, CD82, CRY2, DGKZ, ZNF408, ARHGAP1, ARFGAP2, MADD, PSMC3, CELF1, MED19, TMX2,
TMX2-CTNND1, LPXN, ZFP91, ENSG00000255073, ENSG00000255139, OSBP, CPSF7, SDHAF2, ENSG00000256591, FADS3, FTH1, ENSG00000279491, TUT1, ENSG00000255508, GANAB, TAF6L, AP001160.2, TMEM179B, AP001160.3, NXF1, MARK2, OTUB1, DNAJC4, PPP1R14B, PPP1R14B-AS1,
PLCB3, EHD1, SNX15, SAC3D1, CDC42EP2, LOC105369344, LTBP3, ZNRD2, ENSG00000260233, KAT5, CFL1, CCDC85B, C11orf68, DRAP1, KLC2, LOC124902694, RAB1B, ENSG00000254762, AP001107.3, DPP3, ENSG00000255517, ZDHHC24, ACTN3, RBM4B, RCE1,
PC, SSH3, POLD4, NUDT8, UNC93B1, CHKA, ENSG00000255236, C11orf24, LOC105369363, PPP6R3, TESMIN, TPCN2, LTO1, DHCR7, DHCR7-DT, NADSYN1, ARAP1, ENSG00000285693, RELT, UVRAG, ENSG00000255507, TSKU, ACER3, USP35, KCTD21,
PCF11, SYTL2, FZD4, FZD4-DT, ENDOD1, ENSG00000245552, SESN3, FAM76B, CEP57, CCDC82, JRKL, YAP1, MSANTD4, KBTBD3, AASDHPPT, FDX1, SIK2, ALG9, DIXDC1, TTC12, TTC12-DT, CEP164, AP000892.1, SLC37A4, DPAGT1,
C2CD2L, SC5D, NRGN, TMEM218, EI24, FOXRED1, SRPRA, IGSF9B, VPS26B, NCAPD3, KDM5A, CCDC77, RAD52, ITFG2-AS1, TIGAR, CHD4, ENSG00000285238, COPS7A, ENSG00000288814, MLF2, ENSG00000111671, RPL13P5, LRRC23, LPCAT3, BORCS5,
LOH12CR2, HEBP1, HTR7P1, AC023790.2, PPFIBP1, ETFBKMT, SLC2A13, RPAP3, ENSG00000257433, SENP1, PFKM, PRPF40B, CERS5, LIMA1, LARP4, DIP2B, SLC11A2, DAZAP2, NR4A1, AAAS, SP1, MAP3K12, CBX5, BLOC1S1, ENSG00000258311,
PYM1, ZC3H10, AC034102.6, COQ10A, STAT2, BAZ2A, NEMP1, DDIT3, LOC128125814, OS9, TSPAN31, METTL1, EEF1AKMT3, ENSG00000257921, RXYLT1, TBC1D30, GNS, ENSG00000288591, CAND1, CPSF6, OSBPL8, ENSG00000257526, ZDHHC17, ATP2B1, ATP2B1-AS1,
NUDT4, ENSG00000257252, VEZT, FGD6, LINC02453, BLTP3B, BLTP3B-DT, SCYL2, DEPDC4, GAS2L3, HSP90B1, TTC41P, MIR3652, ALDH1L2, WASHC4, C12orf75, TMEM263, TMEM263-DT, MTERF2, FICD, LINC01498, UNG, MVK, MMAB, GLTP,
AC007834.1, GPN3, FAM216A, DDX54, RITA1, PLBD2, SPRING1, RNFT2, TAOK3, CIT, BICDL1, PXN, NRAV, SPPL3, RNF34, ORAI1, MLXIP, ABCB9, SBNO1-AS1, KMT5A, UBC, MIR5188, AACS, FBRSL1, PXMP2,
POLE, ENSG00000256632, ZMYM2, ZDHHC20, SACS, LNX2, ENSG00000186184, USPL1, PDS5B, SUPT20H, TPT1, ENSG00000170919, KPNA3, AL136301.1, TRIM13, MIR3613, INTS6-AS1, WDFY2, ATP7B, ALG11, BORA, MZT1, KLF5, FBXL3, MYCBP2-AS1,
SPRY2, MIR17HG, GPR180, DNAJC3, DNAJC3-DT, IPO5, CLYBL, AL355338.1, CARS2, AL442128.2, AL139384.2, CHAMP1, PIP4P1, HNRNPC, AJUBA, BCL2L2, PSME1, TINF2, ENSG00000289979, DHRS1, NOP9, ENSG00000151327, BRMS1L, AL162311.3, PAX9,
FBXO33, LOC105370460, VCPKMT, L2HGDH, DMAC2L, STYX, GNPNAT1, GNPNAT1-DT, CDKN3, GCH1, MAPK1IP1L, DAAM1, PIGH, ACTN1, SRSF5, MAP3K9, MAP3K9-DT, POMT2, GSTZ1, SPTLC2, GTF2A1, GTF2A1-AS1, SEL1L, EFCAB11, ENSG00000259053,
CALM1, RPS6KA5, ATXN3, GOLGA5, SNHG10, AK7, VRK1, YY1, AL118558.3, ENSG00000289482, HSP90AA1, RCOR1, XRCC3, ZFYVE21, PPP1R13B, PPP1R13B-DT, ATP5MJ, SIVA1, AHNAK2, CLBA1, CDCA4, BRF1, PACS2, KLF13, INAFM2,
RMDN3, VPS18, OIP5-AS1, JMJD7-PLA2G4B, JMJD7, AC020659.2, TTBK2, MAP1A, SERF2, GOLM2, ENSG00000289277, EIF3J, EIF3J-DT, SLC28A2-AS1, AC051619.11, CEP152, ENSG00000259700, USP8, ADAM10, ENSG00000286897, GTF2A2, BNIP2, ICE2, RORA-AS1, LACTB,
RAB8B, USP3, PPIB, TRIP4, PIF1, PLEKHO2, ENSG00000249240, SPG21, SLC24A1, INTS14, CLN6, ENSG00000260007, CELF6, ENSG00000273025, ARIH1, ENSG00000261423, ADPGK, NPTN, AC100835.1, SCAMP2, SIN3A, IMP3, SCAPER, IDH3A, CHRNA5,
MTHFS, AC015871.7, ST20-MTHFS, ENSG00000288604, STARD5, LOC105370921, EFL1, SAXO2, AP3B2, MFGE8, ABHD2, AC013565.3, IDH2, ENSG00000259685, GDPGP1, CIB1, ENSG00000284626, PRC1, AC106028.2, AC106028.4, CHD2, MIR3175, RGMA, ENSG00000259424, LYSMD4,
SELENOS, TARS3, AXIN1, MRPL28, MCRIP2, UBE2I, AC120498.9, BAIAP3, UNKL-AS1, MRPS34, EME2, MSRB1, RPS2, ENSG00000255198, ENSG00000255513, SNORA78, GFER, CEMP1, MIR3178, TRAP1, CREBBP, VASN, HMOX2, NMRAL1, CDIP1,
NUDT16L1, DNAAF8, ANKS3, UBN1, GLYR1, ABAT, CARHSP1, CARHSP1-DT, HAPSTR1, EMP2, TXNDC11, SNX29, NPIPB2, CPPED1, CEP20, GGA2, ZKSCAN2, ZKSCAN2-DT, XPO6, SH2B1, RABEP2, MAZ, AC009133.4, SEZ6L2, ASPHD1,
HIRIP3, INO80E, LOC112694756, ALDOA, AC093512.1, MAPK3, ZNF48, FBRS, FBXL19, FBXL19-AS1, SETD1A, AC135048.3, FUS, ARMC5, DNAJA2, DNAJA2-DT, SIAH1, CYLD, CYLD-AS1, MIR3181, CHD9, AMFR, HERPUD1, ARL2BP, DOK4,
KATNB1, CFAP20, ENSG00000260927, CFAP263, PDP2, CIAO2B, CES2, MATCAP1, HSD11B2, AC009061.1, ATP6V0D1, ATP6V0D1-DT, CTCF, ACD, PARD6A, TSNAXIP1, RANBP10, PSKH1, NFATC3, PLA2G15, SMPD3, AC099521.3, PDF, NFAT5, MIR1538,
DDX19B, VAC14, PHLPP2, AC009097.4, DHODH, RFWD3, TMPOP2, WDR59, ENSG00000291051, MON1B, WWOX, GCSH, ENSG00000260643, ENSG00000284512, GAN, ENSG00000289067, HSDL1, DNAAF1, CRISPLD2, FBXO31, ZFPM1, CYBA, SNAI3, CDT1, GALNS,
TRAPPC2L, ENSG00000197912, VPS9D1-AS1, GEMIN4, DBIL5P, CRK, PITPNA, WDR81, MIR22HG, RPA1, SMYD4, OVCA2, AC090617.10, SMG6, SRR, SGSM2, CLUH, AC005696.1, EMC6, TAX1BP3, PLD2, INCA1, RABEP1, DERL2, MIS12,
MED31, C17orf100, BACC1, DLG4, SLC2A4, NEURL4, PLSCR3, SHBG, ATP1B2, PER1, BORCS6, NDEL1, USP43, AC118755.2, ZNF18, ENSG00000289910, MAP2K4, RPL21P122, HS3ST3B1, UBB, PLD6, RASD1, GID4, ATPAF2, FLII,
PRPSAP2, B9D1, AC124066.1, MAPK7, AKAP10, TMEM11, TMEM11-DT, TMEM97, ALDOC, SPAG5, ENSG00000227543, BLTP2, PSMD11, CDK5R1, PIP4K2B, STARD3, GSDMA, CASC3, WIPF2, JUP, ACLY, CNP, KCNH4, PLEKHH3, EZH1,
ETV4, ATXN7L3, HEXIM2, ENSG00000224505, ENSG00000233483, ENSG00000267278, ENSG00000262879, CDK5RAP3, KAT7, DLX4, XYLT2, TOB1, TOB1-AS1, NME2, MMD, DGKE, C17orf67, AKAP1, AKAP1-DT, SUPT4H1, TRIM37, LOC124904039, PRR11, SKA2, APPBP2,
ENSG00000259349, BCAS3, DCAF7, ENSG00000288894, TEX2, CEP95, AMZ2P1, ENSG00000237854, LOC124904048, ENSG00000291214, WIPI1, ENSG00000227036, COG1, FDXR, CDR2L, ATP5PD, SLC16A5, JPT1, MRPS7, GGA3, LLGL2, WBP2, EXOC7, RNF157, UBALD2,
AANAT, UBE2O, RHBDF2, MFSD11, SRSF2, MIR636, SEC14L1, TNRC6C, SYNGR2, BIRC5, ENGASE, CBX4, SLC26A11, SGSH, CEP131, TEPSIN, NDUFAF8, ANAPC11, ALYREF, GPS1, RFNG, FASN, RAB40B, ENSG00000289945, TBCD,
ANKRD12, NDUFV2-AS1, IMPA2, SEH1L, ROCK1, MIB1, RBBP8, AC090912.1, MIR4741, RMC1, NPC1, OSBPL1A, RNF138, ENSG00000265008, ZNF397, EPG5, SMAD2, ENSG00000286583, MBD2, ONECUT2, MALT1, MALT1-AS1, LMAN1, ATP9B, SLC66A2,
TXNL4A, RBFA, AC090360.1, CDC34, RNF126, AC004156.1, R3HDM4, SBNO2, STK11, FAM174C, PWWP3A, C19orf25, REEP6, PCSK4, PLK5, AC027307.1, MBD3, TCF3, ABHD17A, ADAT3, SCAMP4, AP3D1, OAZ1, ENSG00000273734, ZNF77,
FZR1, DAPK3, ANKRD24, MPND, MYDGF, PLIN3, SH2D3A, PEX11G, TRAPPC5, ENSG00000167774, RPS28, NDUFA7, KANK3, MARCHF2, ADAMTS10, ZNF558, MBD3L1, AC008734.2, RPL10P15, CDC37, MIR1181, PDE4A, KRI1, ILF3, SMARCA4,
LDLR, CCDC159, TMEM205, SWSAP1, AC024575.1, ZNF833P, ZNF44, ZNF799, ENSG00000268744, ENSG00000196826, ZNF564, TRIR, HOOK2, RAD23A, IER2, ZSWIM4, ENSG00000267519, AKAP8, EPS15L1, ENSG00000289330, SLC35E1, LOC105372295, TMEM38A, OCEL1, GTPBP3,
MVB12A, AC010319.3, COLGALT1, ARRDC2, PDE4C, JUND, MIR3188, LSM4, PGPEP1, SLC25A42, ZNF101, PLEKHF1, AD000090.1, IGFLR1, ARHGAP33, ENSG00000280194, ALKBH6, ENSG00000248101, LOC101927572, WDR62, THAP8, TBCB, CAPNS1, YIF1B, GGN,
SPRED3, TSLIG3C, PAK4, PLD3, SERTAD3, SPTBN4, COQ8B, ACTMAP, SNRPA, TGFB1, RABAC1, ZNF574, ENSG00000289115, ZNF526, ERF, CIC, MEGF8, ENSG00000213904, IRGQ, NECTIN2, RELB, BLOC1S3, FOSB, PPM1N, RTN2,
VASP, OPA3, EML2, DMWD, INAFM1, SELENOW, LIG1, ZSWIM9, KDELR1, CYTH2, LOC105372430, AC022154.1, BCAT2, PPFIA3, C19orf73, PRRG2, NOSIP, SCAF1, BCL2L12, IRF3, PRMT1, AP2A1, PNKP, MYH14, KCNC3,
NR1H2, POLD1, GARIN5A, EMC10, JOSD2, C19orf48P, ENSG00000269403, PPP2R1A, ZNF766, ZNF611, ZNF765, ZNF761, TPM3P9, ZNF813, TSEN34, RDH13, PPP6R1, COX6B2, ISOC2, ZNF524, ZNF865, ZNF805, ZNF446, AC012313.7, SH3YL1,
ACP1, KIDINS220, MBOAT2, ENSG00000290023, ADAM17, ENSG00000271855, HPCAL1, LOC101929691, SLC66A3, SMC6, GEN1, SF3B6, FAM228B, DNAJC27, DNAJC27-AS1, EFR3B, OST4, PPM1G, NRBP1, WDR43, YPEL5, MEMO1, ATL2, PPM1B, ENSG00000273106,
ENSG00000285542, SOCS5, ENSG00000222005, MSH6, FBXO11, LOC100506235, LOC105374593, PPP1R21, ENSG00000272663, PSME4, ACYP2, SPTBN1, EML6, VRK2, AC068193.1, SANBR, LOC107985767, ENSG00000289855, UGP2, SLC1A4, PPP3R1, AC017083.1, APLF, FBXO48, GMCL1,
PCYOX1, VAX2, PAIP2B, ZNF638, EXOC6B, EMX1, ALMS1, ENSG00000285068, MTHFD2, AC073263.2, DCTN1, HK2, HK2-DT, POLE4, TMSB10, TCF7L1, SH2D6, AC062037.3, MAT2A, GGCX, VAMP8, USP39, ST3GAL5, ENSG00000232504, RNF103,
RPIA, TMEM127, CIAO1, SNRNP200, LOC105373496, LMAN2L, ACTR1B, LOC124900516, TMEM131, TSGA10, LIPT1, ENSG00000273155, REV1, MAP4K4, SEPTIN10, SOWAHC, TMEM87B, AC093675.1, SLC35F5, DBI, C2orf76, NIFK, MAP3K2, MAP3K2-DT, HS6ST1,
CCNT2, ENSG00000224043, ACVR1, TANC1, GORASP2, OLA1, HNRNPA3, AC079305.3, MIR4444-1, NFE2L2, OSBPL6, PRKRA, PJVK, GLS, NABP1, ENSG00000288900, HSPE1, HSPD1, HSPE1-MOB4, KCTD18, ORC2, ENSG00000183308, TMEM237, AC007279.2, NBEAL1,
CYP20A1, ENSG00000289294, CCNYL1, FZD5, AAMP, CTDSP1, LOC124906119, ANKZF1, ATG9A, TUBA4A, TUBA4B, DNAJB2, CHPF, TMEM198, SCLY, HES6, ENSG00000283635, HDLBP, SEPTIN2, FARP2, ING5, D2HGDH, ENSG00000233806, NRSN2-AS1, CSNK2A1,
NSFL1C, LZTS3, ENSG00000289183, ATRN, MAVS, SMOX, JAG1, KIF16B, RRBP1, ZNF133, BCL2L1, ASXL1, CBFA2T2, E2F1, RALY, RALY-AS1, AHCY, PIGU, TP53INP2, ACSS2, ERGIC3, PHF20, DLGAP4, ACTR5, TOP1,
PLCG1, PLCG1-AS1, CHD6, MYBL2, OSER1, OSER1-DT, PABPC1L, TOMM34, STK4, STK4-DT, SLC35H1, LOC124904917, ELMO2, NCOA3, ARFGEF2, ZNFX1, ZFAS1, SNORD12C, ENSG00000274760, ENSG00000277830, SNAI1, CEBPB, PTPN1, KCNG1, MIMS2,
RTF2, TFAP2C, RBM38, PMEPA1, NKILA, RAB22A, ENSG00000291067, LSM14B, ADRM1, OGFR, YTHDF1, PPDPF, TPD52L2, ENSG00000268858, ENSG00000290226, DNAJC5, TCEA2, SOD1, ENSG00000234509, URB1, ENSG00000256073, SYNJ1, PAXBP1-AS1, TMEM50B, GART,
SON, ITSN1, CRYZL1, ENSG00000288711, CBR3-AS1, DOP1B, VPS26C, AP001412.1, RIPK4, ENSG00000289513, PDXK, LRRC3, LRRC3-DT, SUMO3, POFUT2, ENSG00000223768, ENSG00000273796, COL18A1, LSS, MCM3AP-AS1, PCNT, PRMT2, DGCR2, AC004471.1, SLC25A1,
CLTCL1, ENSG00000287146, HIRA, MRPL40, UFD1-AS1, C22orf39, GNB1L, RTL10, ENSG00000289960, DGCR8, TRMT2A, RANBP1, ZDHHC8, SNAP29, PI4KA, LRRC74B, SDF2L1, ENSG00000284630, GNAZ, HPS4, SRRD, PITPNB, TTC28-AS1, ENSG00000277460, ZNRF3,
ASCC2, CASTOR1, TBC1D10A, DUSP18, SMTN, SELENOM, DRG1, PRR14L, DEPDC5, YWHAH, LARGE1, PDXP, ENSG00000261202, ST13, XPNPEP3, RBX1, PMM1, DESI1, XRCC6, CENPM, ARFGAP3, KIAA0930, SIRAL2, PIM3, SELENOO,
TRABD-AS1, SETMAR, CRELD1, SEC13, MKRN2, SLC6A6, CAPN7, COL6A4P1, EFHB, RAB5A, NKIRAS1, NR1D2, CMC1, AZI2, ZCWPW2, ENSG00000283563, STT3B, ENSG00000288926, GPD1L, FBXL2, LOC124909362, PLCD1, OXSR1, XYLB, SLC25A38,
AC104850.2, VIPR1, SS18L2, SEC22C, NKTR, SACM1L, ENSG00000230530, CDC25A, PFKFB4, SLC26A6, MIR191, DAG1, APEH, MIR5787, GNAI2, HYAL3, NAA80, HYAL2, DCAF1, RRP9, DUSP7, TWF2-DT, TWF2, GLYCTK, PHF7,
BAP1, ARHGEF3, APPL1, HESX1, KCTD6, AC116036.2, FHIT, LRIG1, KBTBD8, AC020655.1, GBE1, CGGBP1, ZNF654, ARL13B, CLDND1, CLDND1-AS1, DCBLD2, AC091212.1, ALCAM, CBLB, ENSG00000288848, SLC35A5, ATG3, STXBP5L, AC072026.2,
FAM162A, CHCHD6, RUVBL1, RAB43, TMCC1, TMCC1-DT, NUDT16-DT, NUDT16, CPNE4, DNAJC13, PPP2R3A, STAG1, CEP70, RNF7, ENSG00000285558, TFDP2, CHST2, TSC22D2, ENSG00000289885, GMPS, SSR3, TIPARP, LINC00886, CCNL1, IQCJ-SCHIP1,
EIF5A2, AC061708.1, FXR1, EIF4G1, VPS8, TMEM41A, TMEM41A-DT, XXYLT1, ACAP2, PPP1R2, AC069213.1, FBXO45, WDR53, LMLN, PCGF3, UVSSA, AC147067.1, NSD2, POLN, HAUS3, ENSG00000290263, SH3BP2, SLC75A1, ENSG00000249673, RGS12,
MAN2B2, TBC1D14, AC097382.3, GRPEL1, ENSG00000245468, FAM86KP, WDR1, ENSG00000289865, CPEB2, LCORL, KLHL5, UGDH, UGDH-AS1, TEC, SLAIN2, FRYL, SNORA26, DANCR, MIR4449, G3BP2, USO1, CCNG2, HNRNPDL, THAP9, THAP9-AS1,
NKX6-1, AFF1, C4orf36, PKD2, AC131944.1, ENSG00000289034, HERC3, PDLIM5, PPP3CA, PPP3CA-DT, PAPSS1, AP1AR, ENSG00000260526, ANKRD50, LARP1B, ELF2, SCOC, ENSG00000196951, RAPGEF2, CLCN3, HMGB2, ENSG00000288728, SAP30-DT, SAP30, SPCS3,
SPCS3-AS1, ENSG00000289149, ING2, CASP3, PRIMPOL, LRP2BP, ANKRD37, MARCHF6, MARCHF6-DT, OTULINL, MYO10, DNAJC21, MAP3K1, ZSWIM6, ENSG00000288936, KIF2A, ENSG00000288643, DIMT1, TNPO1, HEXB, ANKRD31, HOMER1, SSBP2, LYSMD3, CAST,
LNPEP, AC009126.1, MACIR, PJA2, MAN2A1, FEM1C, ATG12, AP3S1, TNFAIP8, SLC12A2, SLC12A2-DT, ISOC1, FNIP1, ENSG00000273217, ENSG00000279584, SLC22A4, IRF1, PPP2CA, MIR3661, ENSG00000270177, ENSG00000272772, CDKL3, UBE2B, ENSG00000273345, CAMLG,
CDC25C, ENSG00000289267, PAIP2, DIAPH1, ENSG00000228737, RELL2, HDAC3, PRELID2, ABLIM3, PCYOX1L, ENSG00000253618, SLC26A2, TCOF1, ATOX1, G3BP1, LOC100652758, SAP30L, SAP30L-AS1, GEMIN5, PTTG1, MAT2B, STK10, ERGIC1, RNF44, FGFR4,
GRK6, PDLIM7, NHP2, ENSG00000289726, HNRNPAB, PHYKPL, ZNF354A, RUFY1, RNF130, CNOT6, MGAT1, ENSG00000280161, LINC01962, ENSG00000250222, EXOC2, ENSG00000271727, GMDS, GMDS-DT, NQO2, NQO2-AS1, ENSG00000272277, BPHL, ECI2, ECI2-DT, AL136309.4,
CDYL, RPP40, LYRM4-AS1, SSR1, EEF1E1, ENSG00000265818, HIVEP1, MYLIP, TPMT, KDM1B, C6orf62, ENSG00000288851, GMNN, ENSG00000227758, PRRC2A, ENSG00000289375, CLIC1, SKIC2, NELFE, ZBTB22, LEMD2, ILRUN, ILRUN-AS1, PPARD, FANCE,
BRPF3, ENSG00000246982, CDKN1A, DINOL, ZFAND3-DT, NFYA, TFEB, USP49, CCND3, MRPL2, KLC4, POLR1C, LRRC73, VEGFA, AL136131.3, TMEM63B, MRPL14, SLC29A1, EFHC1, ZNF451, LMBRD1, FAM135A, FAM135A-AS1, EEF1A1, SLC17A5,
PGM3, RWDD2A, SYNCRIP, ENSG00000271793, ENSG00000111850, SLC35A1, PNRC1, PNRC1-DT, USP45, SESN1, AMD1, SLC16A10, FYN, FYN-DT, NT5DC1, LOC124901385, DCBLD1, HSF2, CENPW, EPB41L2, STX7, BCLAF1, LOC124901408, HECA, FBXO30,
EPM2A-DT, SHPRH, RAET1K, FBXO5, AL080276.2, LINC02901, WTAP, IGF2R, PACRG, PRKN, SFT2D1, LOC100289495, ENSG00000261420, RPS6KA2, RNASET2, ENSG00000249141, CEP43, Z94721.1, ENSG00000272980, Z94721.3, COX19, GPR146, ZFAND2A, ZFAND2A-DT, MAFK,
SNX8, LFNG, TTYH3, WIPI2, ACTB, EIF2AK1, USP42, FAM220A, SMIM10L3, DAGLB, ETV1, SP4, ENSG00000290069, HYCC1, KLHL7, ENSG00000230658, IGF2BP3, ENSG00000289109, CCDC126, CBX3, HNRNPA2B1, BBS9, ENSG00000228015, HERPUD2, HERPUD2-AS1,
MATCAP2, CDK13, ENSG00000259826, MRPS24, POLM, YKT6, ZMIZ2, SNHG15, CCM2, MRPS17, ENSG00000289015, RABGEF1, AC027644.3, ENSG00000291153, PMS2P4, FZD9, BCL7B, VPS37D, ABHD11, RFC2, GTF2I, RHBDD2, ENSG00000289059, YWHAG, PTPN12,
DMTF1, DMTF1-AS1, TMEM243, SRI, AC003991.1, SDHAF3, ASNS, TECPR1, SMURF1, MCM7, AP4M1, TAF6, CNPY4, LAMTOR4, ENSG00000288976, STAG3, GPC2, MOSPD3, GNB2, POP7, SLC12A9, SLC12A9-AS1, AP1S1, FIS1, SH2B2,
FBXL13, ARMC10, NAMPT, NAMPT-AS1, CCDC71L, HBP1, DUS4L, COG5, DUS4L-BCAP29, CBLL1, CBLL1-AS1, PNPLA8, IFRD1, AASS, ENSG00000234418, POT1, ENSG00000224897, ARF5, AHCYL2, LOC105375501, ENSG00000290319, COPG2, AC234644.2, MKLN1, MKLN1-AS,
AKR1B1, WDR91, TRIM24, LUC7L2, AC083880.1, BRAF, CASP2, ENSG00000231840, TCAF1, PDIA4, ZNF398, ZNF425, RN7SL521P, LOC155060, ZNF862, SLC4A2, NUB1, LINC01003, INSIG1, INSIG1-DT, LMBR1, ENSG00000243479, UBE3C, POLR3D, MIR320A,
SLC39A14, RHOBTB2, SLC25A37, PPP2R2A, BNIP3L, SDAD1P1, TRIM35, KIF13B, BAG4, LSM1, AP3M2, AC103724.3, THAP1, ENSG00000286837, MCM4, PRKDC, TCEA1, SDCBP, ASPH, MIR4470, RRS1, RRS1-DT, SGK3, UBE2W, ENSG00000258677,
ENSG00000286113, GDAP1, WWP1, RMDN1, TMEM64, DPY19L4, NDUFAF6, RNF19A, PABPC1, RRM2B, ENSG00000246263, EIF3E, EMC2, EBAG9, EBAG9UORF, RNF139, RNF139-DT, TRIB1, ENSG00000253438, CYRIB, ENSG00000253720, NDRG1, ENSG00000289405, DENND3-AS1, ZFP41,
ENSG00000264668, PLEC, SHARPIN, MAF1, HGH1, SLC52A2, FBXL6, ADCK5, VPS28, KIFC2, PPP1R16A, RPL8, ZNF517, ZNF7, SMARCA2, RFX3, ENSG00000288963, ENSG00000232104, RIC1, INCR1, BRD10, MIR4665, NFIB, TTC39B, MTAP,
ENSG00000264545, ACO1, CHMP5, BAG1, NOL6, MYORG, DNAI1, FAM219A, RPP25L, SIGMAR1, AL162231.2, TMEM8B, FAM221B, ENSG00000285645, RNF38, ZCCHC7, LOC105376034, POLR1E, SMC5, ENSG00000268364, CEMIP2, CARNMT1, KIF27, HNRNPK, RMI1,
AGTPBP1, TUT7, NXNL2, SUSD3, MIRLET7A1HG, TEX10, SLC44A1, RAD23B, TXN, GNG10, UGCG, INIP, CNTRL, RAB14, STOM, LOC102723324, ZBTB26, ZBTB43, RALGPS1, NIBAN2, PTRH1, TOR2A, CDK9, MIR3960, MIR2861,
ST6GALNAC4, EEIG1, NAIF1, SLC25A25, PTGES2, PTGES2-DT, TRUB2, COQ4, CERCAM, ZDHHC12, ENSG00000223478, SPOUT1, SH3GLB2, DOLPP1, AL592211.2, CRAT, PTPA, NTMT1, ASB6, ABL1, LOC128092248, SURF1, SURF2, CACFD1, BRD3OS,
BRD3, UBAC1, LINC02846, QSOX2, SEC16A, C9orf163, SNHG7, PHPT1, ENSG00000288873, EDF1, TRAF2, MIR4479, ENSG00000148362, MAN1B1, MAN1B1-DT, TPRN, NSMF, ZMYND19, ARRDC1, ENSG00000283411, SLC25A6, ENSG00000169093, AKAP17A, AP1S2, RBBP7
